# GCM1 (GCM transcription factor 1)

Organism: Homo sapiens
Source: ChEA3, GTEx co-expression library
Content: the 300 genes whose expression follows the factor's most closely across GTEx samples

Co-expressed genes (300):
REM2, ZDHHC18, MYO1F, LILRA2, SELPLG, NCF2, NCF4, ST20, MEFV, CXCR1, XPO6, SPI1, LINC01270, ADGRE3, NFE4, ADGRE2, DOK3, ARHGAP9, EVI2B, SHKBP1, SIRPB1, TREM1, CXCR2, CPPED1, FCGR2A,
RASGRP4, WAS, GPSM3, APOBR, GMIP, FGD3, CSF3R, FPR1, ARRB2, C5AR2, C16orf54, CYTH4, ARHGAP25, ICAM3, CSF2RA, TREML2, IL17RA, HCG27, TNFRSF10C, AQP9, AP5B1, TNFSF8, LPAR2, APOBEC3A, PSTPIP1,
LINC00528, SIRPB2, PILRA, RIPOR2, VAV1, ADAM8, BIN2, IGSF6, DPEP2, RHOG, C3orf62, LUCAT1, LILRA1, LRRC25, RNF149, GLT1D1, VIM-AS1, TYROBP, VNN3P, CFP, TLR2, NHSL2, SLC22A4, S100Z, RARA-AS1,
LINC00862, LILRB3, ARL11, SIGLEC5, ADAMTSL4-AS1, NFAM1, CLEC4A, PIK3CG, TLR9, HCK, APBB1IP, NCF1B, FRAT2, HBB, TREML3P, HRH2, CD300LB, ABTB1, ADGRG3, HLA-C, JAML, RNF24, CEACAM3, S1PR4, IL18RAP,
TLR1, RGS19, FAM157A, FPR2, ZNF746, VSIR, FMNL1, PELATON, SMAP2, ITGAX, SECTM1, LINC00937, PIK3R5, AOAH, C3orf86P, NFE2, LINC02288, IFITM2, LINC01271, TBXAS1, CLEC7A, XKR8, HBA2, RIN3, PLXNC1,
LAPTM5, PGS1, PEAK3, QTGAL, FRAT1, NCF1C, SNX20, LST1, ITGB2, FCGR3B, PRAM1, SIGLEC7, PIRAT1, TLR6, ARHGDIB, SENCR, NCF1, H3-3A, NT5DC4, GAPT, CSF2RB, KIAA0825, GRK6, RGS18, FUT7,
GPR141, PTAFR, TAGAP, FFAR2, NCR1, SLC12A9, SLC9A8, HPSE, CKLF, C5AR1, CD300A, MYD88, DHRS13, PYGL, CD53, B9D2, FYB1, NCF4-AS1, TLR8, CD300LF, RPS6KA1, LITAF, LYN, ZNF467, C19orf38,
CD33, TIPE2, THEMIS2, CD300C, CCNJL, MSRB1, P2RY13, AGTRAP, HLA-B, NLRP12, SIGLEC14, LINC00593, ST8SIA4, MXD3, CATIP-AS1, PHF21A, COTL1, CLEC4E, NAIP, SIGLEC9, CYB5R4, TASL, OSCAR, GMFG, CASP5,
FGR, FCGR1BP, UBR5-DT, STX11, LINC02289, ARHGAP45, LCP2, USB1, INKA2, VASP, TMEM71, LILRA6, DHX34, UBXN2B, H2BC4, LRFN1, TUBB1, NPL, MNDA, ITGAM, LINC01506, CEACAM4, A3GALT2, LCP1, C5orf67,
C10orf105, ALOX5, EFCAB8, MOB3A, LAT2, PPCDC, CDA, PROK2, CARD8-AS1, JAK3, RNASEK, TSEN34, ALPL, SNORD89, ADGRE5, RAB43, GRAP2, GPR65, DEDD2, C3AR1, C1orf162, LINC01410, ZNF230, MAK, R3HDM4,
RELT, FCGR1A, SOWAHD, TPK1, RNF166, TNFSF13B, LINC00877, CASP8, PTCRA, KCNE1, LINC02285, HLA-J, SCML4, BST1, PIK3CD-AS1, PIK3CD, PTPRC, FCER1G, TLR5, GP9, IL10RB, IMPDH1, LSP1, SELL, NME8,
BASP1-AS1, LIMD2, RAC2, RNASE6, ARHGAP30, CST7, HCLS1, PSMB8-AS1, FERMT3, SUPT4H1, MBOAT7, SP110, SPATA1, LILRB2, CR1, KCNJ15, EFHD2, FLOT2, PADI4, SLC11A1, ARHGAP26, GPR132, ITGB2-AS1, CDC42SE1, TRIM21
